Organism: Homo sapiens
Source: Alliance of Genome Resources disease annotations
Evidence codes: IAGP association of genotype and phenotype

Associated genes (1):
- MTRFR (mitochondrial translation release factor in rescue): implicated, IAGP

Disease: combined oxidative phosphorylation deficiency 7
A combined oxidative phosphorylation deficiency that has material basis in homozygous or compound heterozygous mutation in C12orf65 on chromosome 12q24.31.
Identifier: DOID:0111487
Synonyms: COMBINED OXIDATIVE PHOSPHORYLATION DEFECT TYPE 7; COXPD7; severe C12ORF65-related combined oxidative phosphorylation defect; severe C12ORF65-related COXPD
Parent terms: is a autosomal recessive disease; is a combined oxidative phosphorylation deficiency; is a mitochondrial encephalomyopathy
